Gene set: Wnt signaling pathway (GO:0016055)
Species: Caenorhabditis elegans
Database: WormEnrichr library GO Biological Process AutoRIF Predicted zscore
Set type: genes predicted for the term from their co-expression with genes already linked to it

Genes (200):
toca-1, ptp-3, dex-1, scd-1, C05E11.3, spat-3, mbk-2, src-1, cam-1, lin-66, sup-26, dip-2, clec-78, madd-2, cey-1, sup-37, Y49A10A.2, dyf-7, baz-2, fbxc-51, C06B8.7, C05D9.7, csk-1, daf-1, EEED8.15,
W04A8.4, atf-6, dgn-1, F47G4.4, elks-1, coh-1, dpy-27, magi-1, rho-1, ceh-6, efn-4, rig-1, inx-3, syg-2, nsy-4, B0228.6, K10C3.4, set-19, jmjd-3.1, zag-1, ptr-25, F14B4.1, ddr-1, afd-1, nab-1,
ttyh-1, gogo-1, dlg-1, cbp-1, pxd-1, set-16, tol-1, F53B3.5, pop-1, hmp-1, bet-1, ddr-2, ten-1, mig-38, zig-10, bet-2, cdh-4, ttx-1, unc-84, hbl-1, mec-8, crb-1, sdn-1, ebax-1, bed-2,
Y39G10AR.11, tam-1, T26C12.3, igcm-3, F57G12.1, sax-3, arrd-4, sto-1, pha-4, dsh-1, gei-8, ajm-1, cdh-9, wnk-1, skr-21, vab-3, let-19, miz-1, K09F5.6, M03D4.4, Y64G10A.7, chts-1, C16H3.3, F31A3.5, rga-2,
alg-2, gldi-4, epn-1, egl-30, lgl-1, mig-10, sam-10, ceh-27, R03H10.2, hpk-1, F20C5.6, zfp-1, ptrn-1, chd-3, T09B4.5, F59C12.3, hmr-1, tsp-17, K01A2.3, mig-15, ncx-3, pros-1, F46H5.4, lron-11, gei-4,
lrch-1, myrf-2, Y75B8A.6, Y71A12B.18, osg-1, hrpr-1, C52B9.8, daf-19, nsy-1, let-526, kal-1, jac-1, col-121, F52G3.1, ina-1, plx-2, mab-20, syd-9, sor-1, spc-1, hst-3.2, epc-1, tres-1, R09E10.5, pbrm-1,
cutl-28, egl-46, chd-7, pkn-1, dpy-22, W03G11.4, unc-6, cdc-25.2, faxc-1, ceh-58, cdh-3, alg-1, cfz-2, hlb-1, let-418, atf-2, dpy-17, flcn-1, F33E2.5, grdn-1, ldb-1, R02D5.1, din-1, vab-1, agr-1,
nlr-1, ZK287.1, unc-5, F57A8.1, eya-1, shn-1, lin-17, mel-11, ifa-3, unc-44, ztf-6, swsn-4, syd-2, ncam-1, cst-1, ceh-20, F10G8.8, unc-70, pqn-41, cnt-2, exc-4, ced-11, egl-27, dpy-21, lam-3
